Organism: Mus musculus
Source: miEAA, miRPathDB GO Biological process mature

microRNAs (1):
mmu-miR-3964

microRNA set: neurotransmitter secretion
